temperature homeostasis (GO:0001659)
Rattus norvegicus, miEAA, GO Annotations indirect mature

microRNAs (7):
rno-miR-124-3p, rno-miR-150-5p, rno-miR-17-5p, rno-miR-181a-5p, rno-miR-290, rno-miR-342-3p, rno-miR-98-5p
